B_gamma.al
Caenorhabditis elegans, WormBase anatomy annotations

post-embryonic cell of pedigree B_gamma.al

Identifier: WBbt:0007096
Parent terms: is a post-embryonic cell

Genes expressed here (1):
- ceh-13 (Homeobox protein ceh-13): WBPaper00005911
